Organism: Rattus norvegicus
Source: Alliance of Genome Resources disease annotations
Evidence codes: IEA electronic annotation; IMP mutant phenotype

Associated genes (2):
- Il2rg (interleukin 2 receptor subunit gamma): implicated, IMP (Il2rg<em2Kyo>) PMID:20111598; IMP (Il2rg<em1Kyo>) PMID:20111598; IMP PMID:20111598 | implicated via orthology, IEA based on IL2RG (Hsa), Il2rg (Mmu)
- Cxhxorf65 (similar to human chromosome X open reading frame 65): implicated via orthology, IEA based on IL2RG (Hsa), Il2rg (Mmu)

Disease: X-linked severe combined immunodeficiency
A severe combined immunodeficiency that is a X-linked SCID that has material basis in mutations in genes encoding common gamma chain proteins shared by the interleukin (IL-2,4,7,9,16 and21) receptors resulting in a non-functional gamma chain, defective interleukin signalling, minimal or ascent T- and NK cells and non-functional B-cells.
Identifier: DOID:0060013
Synonyms: gamma chain deficiency; IMD4; Immunodeficiency 4; SCIDX; SCID-X1; SCIDX1
Parent terms: is a X-linked recessive disease; is a severe combined immunodeficiency
